# oligopeptide export from mitochondrion

Organism: Xenopus tropicalis
Source: Gene Ontology annotations
Aspect: biological process
Evidence codes: IBA biological aspect of ancestor

The process in which an oligopeptide is transported out of the mitochondrial matrix. Oligopeptides are molecules that contain a small number (2 to 20) of amino-acid residues connected by peptide linkages.

Genes annotated directly: involved in, IBA (9):
abcb1, abcb10, abcb11.2, abcb5, abcb8, LOC100485969, LOC100489744, LOC100494740, LOC100494753

Identifier: GO:0090374
Parent terms: is a oligopeptide transmembrane transport
